# ZBTB47 (zinc finger and BTB domain containing 47)

Organism: Homo sapiens
Source: DoRothEA, low-confidence levels D and E
Confidence scale: A (highest, curated) to E (lowest, predicted from motifs or co-expression)

Confidence E, positive mode of regulation (775):
A4GALT, ABCA3, ABCD1, ABHD3, ABL1, ABLIM3, ACOT2, ACOT9, ACTA2, ACTG2, ACTN1, ACTR1A, ACVR1, ACVRL1, ADAMTS2, ADAMTSL4, ADARB1, ADCY2, ADCY3, ADCY5, ADCY9, ADGRD1, ADGRE5, ADK, ADPRH,
AEBP1, AFAP1L1, AFTPH, AGAP1, AHDC1, AIFM2, AKR1B1, AKT1, AKT3, ALDH1B1, ALPK3, AMFR, AMOTL2, ANGPTL1, ANGPTL2, ANK2, ANKRD40, ANTXR1, ANTXR2, ANXA11, ANXA5, ANXA6, AOC3, AOX1, AP1M1,
AP2A1, AP2M1, APBB1, APH1B, ARF6, ARHGAP1, ARHGAP10, ARHGAP23, ARHGAP35, ARHGEF10, ARHGEF11, ARHGEF17, ARHGEF25, ARL2, ARMC9, ARNT2, ARPC1B, ARSB, ASB1, ASMTL, ATF7IP2, ATL3, ATN1, ATP8B2, AVEN,
AXL, B4GALNT1, B4GALT2, BACE1, BAG2, BAIAP2L1, BAP1, BCL2L2, BCL7B, BEST1, BET1L, BHMT2, BIN1, BLVRA, BMERB1, BOC, C11orf24, C12orf43, C14orf132, C1orf198, C1orf216, C1QTNF1, C1R, C1RL, C1S,
C3orf18, C3orf70, C6orf47, C6orf89, C8orf33, CACNA1C, CALD1, CALHM2, CALU, CAMK1, CAMTA2, CAND2, CASQ1, CAV1, CAVIN1, CAVIN3, CBX6, CBX7, CCDC107, CCDC13, CCDC136, CCDC149, CCDC69, CCDC92, CCDC9B,
CCN4, CCN5, CCNY, CCT8, CD151, CD248, CD276, CD59, CD63, CD81, CD99, CD99L2, CDC42BPB, CDIPT, CDK2AP1, CDR2L, CDS1, CDS2, CENPB, CERS2, CES2, CFL2, CHRAC1, CHST14, CHST3,
CLIP3, CLMP, CNOT12, CNRIP1, COL12A1, COL4A1, COL4A2, COL5A2, COL6A1, COL6A2, COL6A3, COL8A1, COL8A2, COPRS, COPZ2, CORO1C, CORO2B, CORO6, COX7A1, CPNE2, CRAT, CREB3, CRTAP, CRTC3, CRYAB,
CSPG4, CSRP1, CTDSP1, CTIF, CTSL, CTSZ, CTTN, CUEDC1, CUX1, CYB5R3, CYP2U1, CYTH3, DAAM2, DACT3, DAG1, DAPK3, DBN1, DBNDD2, DCHS1, DCTN1, DCTN2, DDR2, DDX54, DENND1A, DENND5A,
DES, DEXI, DGCR2, DHX35, DIP2C, DIPK1A, DIXDC1, DLG5, DMPK, DMWD, DNAAF9, DNAJB12, DNAJB5, DNAJC18, DOK1, DOK5, DPH5, DPYSL2, DPYSL3, DRAP1, DSEL, DTNA, DUSP3, DVL3, DYNC1H1,
DYNC1I1, DYSF, EBF2, ECE1, EFEMP2, EHBP1L1, EHD1, EHD2, EIF4G3, EMC6, EMILIN1, EML1, EMP3, EOGT, EPM2A, ERC1, ERGIC1, ESRRA, ESYT1, EVI5L, EXTL3, FADS2, FADS3, FAM124A, FAM162A,
FAM168B, FAM20C, FAM32A, FAT4, FBLIM1, FBLN5, FBN1, FBXW4, FERMT2, FEZ1, FGD1, FGD5, FGFR1, FGFRL1, FHL1, FHL3, FKRP, FLII, FLNA, FLNC, FMOD, FNBP1, FOXO4, FPGS, FSTL1,
FSTL3, FXR2, FYCO1, GALNT2, GAREM2, GASK1A, GDF11, GFOD1, GJC1, GLG1, GLI3, GLIPR2, GLIS2, GNA11, GNA12, GNAI2, GNS, GPAT4, GPC1, GPR161, GRB2, GRIK5, GRK5, GSDME, GSN,
GYG1, GYPC, HABP4, HACD1, HCFC1, HDAC4, HEG1, HEPH, HHIPL1, HIF1AN, HIP1, HK1, HPS1, HSPA12B, HSPB2, HSPB7, HSPG2, HTRA1, IDH2, IFITM3, IFT54, IGFBP4, IGFBP6, IGSF9B, ILK,
ILRUN, INKA2, INPP5A, INPPL1, INSYN1, IPO13, IQCE, IQSEC1, IRAG1, IRAK1, ITGA1, ITGA5, ITGA7, ITGA8, ITGA9, ITGB1, ITGB1BP2, ITGB3, ITGB5, ITPK1, ITPRIPL2, JAM3, JCAD, JDP2, JMJD8,
JPH2, KANK2, KCND3, KCNIP3, KCNJ8, KCNMA1, KCNMB1, KCTD10, KIAA0513, KIAA0930, KIAA1217, KIAA1614, KIF1C, KIF7, KIRREL1, KLHL30, KLHL38, KLHL42, LAMA2, LAMA4, LAMB2, LAMC1, LARGE1, LARP6, LATS2,
LDB3, LGALS1, LIMK1, LIMS2, LIX1L, LMOD1, LOXL1, LOXL3, LPAR1, LPP, LRFN4, LRP1, LRP10, LRP3, LRPAP1, LRRC32, LRRFIP1, LTBP1, LTBP2, LZTS2, MAF1, MAFG, MAFK, MAP1A, MAP1B,
MAP1S, MAP3K10, MAP3K3, MAP4, MAP4K4, MAP7D1, MAP7D3, MAPK4, MAPK7, MAPK8IP1, MAPKAP1, MAPKAPK2, MARCHF2, MARVELD1, MCAM, MCRIP1, MECP2, MED22, MEDAG, MEF2D, MEGF8, MEIS3, METTL24, MFGE8, MICAL2,
MICALL1, MLLT1, MLXIP, MMP14, MMP2, MORF4L1, MPC1, MPDZ, MPP2, MPZL3, MRAS, MREG, MRGPRF, MRTFA, MSANTD4, MSN, MSRB3, MSX1, MTSS2, MXRA7, MYH10, MYH9, MYL9, MYLK, MYO1C,
NACAD, NACC2, NAGLU, NCK2, NCOR2, NCS1, NDN, NDST1, NEXN, NFE2L1, NFIC, NFIX, NFYB, NGRN, NIBAN1, NIBAN2, NID1, NKIRAS2, NPR1, NR1H2, NRSN2, NT5DC3, NUCB1, NUDCD3, NUP188,
NXPE3, OBSL1, OPN1SW, ORAI2, OSBPL5, OSGIN2, PACS1, PALLD, PALM, PAM, PARVA, PARVB, PCBP3, PCDHB12, PCDHB7, PCDHGC3, PCIF1, PDAP1, PDE1B, PDE4A, PDLIM7, PEA15, PELI3, PEPD, PFKP,
PHC2, PHETA2, PIGT, PINK1, PIP5K1C, PITRM1, PKD1, PKD2, PKDCC, PKIG, PKN1, PLAAT3, PLBD2, PLCD3, PLEC, PLEKHA4, PLEKHM2, PLEKHO1, PLEKHO2, PLPP1, PLPP7, PLPPR2, PLXNA4, PLXND1, PMP22,
PNMA1, PODN, POFUT1, POLB, POMGNT2, POPDC1, PORCN, PPP1R12B, PPP1R12C, PPP1R14A, PPP2R1A, PRAF2, PRDM11, PRELP, PRKAB2, PRKACA, PRKCA, PRPH2, PRRC2A, PRXL2C, PSKH1, PSMC3, PSMD2, PTGIS, PTPN11,
PTPRM, PXDC1, PXDN, PYGB, RAB11FIP3, RAB11FIP5, RAB31, RAB32, RAB34, RAB35, RAB36, RAB3IL1, RACK1, RAD23A, RAI1, RAI2, RAPGEF1, RASA3, RASL12, RASSF3, RASSF8, RBM15B, RBM38, RBM47, RBPMS,
RBPMS2, RCAN2, REEP2, RFLNB, RGMA, RGP1, RHOBTB2, RHOQ, RILPL1, RIMS4, RIN3, RIPOR1, RNF115, RNF216, RNF26, RNF41, RPS3, RPS6KA2, RPS6KA4, RPTOR, RRAS, RTEL1, RTL5, RTL8B, RTL8C,
RUSC2, S100A6, S1PR2, SACS, SAMD4A, SART1, SCARA3, SCARF2, SCMH1, SCN1B, SCRG1, SCRN1, SCYL1, SDC3, SDF4, SDK1, SEC22C, SELENON, SERPINB8, SERPINF1, SERPING1, SETD1B, SETD7, SGCA, SGCB,
SH3PXD2B, SH3RF3, SHC1, SHISA4, SKI, SLC12A4, SLC20A2, SLC26A10P, SLC2A8, SLC39A1, SLC39A13, SLC45A1, SLC4A2, SLC9D1, SLIT3, SMARCA1, SMIM10, SMIM10L1, SNAP29, SNTA1, SNX21, SNX8, SOBP, SOD3, SORBS1,
SORT1, SPARC, SPARCL1, SPART, SPEG, SPOCK1, SPRYD3, SRF, ST3GAL2, ST3GAL3, ST3GAL4, ST6GALNAC6, STARD8, STAT5A, STBD1, STIM1, STX2, SUMO3, SUN2, SV2A, SVIL, SYDE1, SYNC, SYNM, SYNPO,
SYNPO2, SYPL2, SYT11, SZRD1, TADA3, TAGLN, TANGO2, TAX1BP3, TBC1D1, TBC1D16, TBL1X, TCEAL3, TCEAL4, TCF7L1, TCN2, TEAD2, TEAD3, TECPR2, TECR, TESK1, TFE3, TGFB1I1, TGOLN2, THBS4, TIMP2,
TIPE3, TLN1, TLNRD1, TMEM109, TMEM184B, TMEM250, TMEM43, TMOD1, TMTC1, TNFSF12, TNIP2, TNPO2, TNS1, TNS2, TOR4A, TP53I11, TPCN2, TPD52L2, TPM1, TPM2, TRABD2B, TRAK2, TRAM2, TRIM8, TRIO,
TRIOBP, TRMT61A, TRPV2, TSHZ3, TSPAN18, TSPAN4, TTC28, TTC7B, TTL, TTLL11, TUBA1A, TUBB6, TWIST2, UCHL1, UROD, VASP, VCL, VENTX, VIPR2, VOPP1, VPS18, VPS26C, WASF3, WBP1L, WDR1,
WFS1, WIZ, WSB2, YBX1, ZBED1, ZBTB42, ZBTB7A, ZCCHC24, ZEB1, ZEB2, ZER1, ZFHX3, ZFTA, ZHX3, ZNF106, ZNF219, ZNF319, ZNF469, ZNF629, ZNF668, ZNF71, ZNF710, ZNF853, ZSWIM9, ZYX
